# Myosclerosis, Autosomal Recessive

Organism: Homo sapiens
Source: Rat Genome Database disease ontology annotations
Evidence codes: EXP inferred from experiment; IAGP association of genotype and phenotype

Genes annotated directly (1):
- COL6A2 (collagen type VI alpha 2 chain): EXP from CTD; IAGP from OMIM; IAGP from ClinVar PMID:11381124; 7 more

Identifier: DOID:9007626
Synonyms: congenital myosclerosis of Lowenthal; Myopathy, Myosclerotic; MYOSCLEROSIS
Parent terms: is a congenital structural myopathy
